Yae1-Lto1 complex
Saccharomyces cerevisiae S288C, Gene Ontology annotations

A cytosolic complex that functions as an substrate-specific adaptor, linking the cytosolic iron-sulfur protein assembly (CIA) targeting complex to apo-Rli1p, an ABC protein involved in ribosome recycling, facilitating Fe-S cluster insertion and the maturation of the Rli1p.

Identifier: GO:0062092
Parent terms: is a protein-containing complex; part of cytosol
Aspect: cellular component
Evidence codes: IDA direct assay; IMP mutant phenotype

Genes annotated directly (2):
- LTO1 (ribosome biosynthesis protein LTO1): part of, IDA PMID:26182403; IMP PMID:26182403
- YAE1 (Yae1p): part of, IDA PMID:26182403
